# Taurodontism

Organism: Homo sapiens
Source: Enrichr library Rare Diseases AutoRIF ARCHS4 Predictions
Set type: genes associated with a disease
Resource: https://amp.pharm.mssm.edu/geneshot/

Genes (200):
LAMP1, EHD2, COL6A1, SBNO2, RAB11FIP5, HDLBP, CRTAP, MPRIP, BMP1, DAPK3, TMEM63B, SLC9A1, PRR12, NACC1, WDR1, NCOR2, LRP5, PKD1P1, PTPN23, MYH9, POFUT2, MXRA8, COL5A1, STRN4, ERGIC1,
MINK1, CD81, RAI1, SKI, GALNT2, GRINA, GBF1, ARHGEF11, SELENON, RHBDF1, RP11-958N24.1, PDGFRB, TMBIM1, PHRF1, ANKRD52, CAPN1, SMG5, PIEZO1, ZNF865, LASP1, MGAT4B, RUSF1, ABL1, PRKCSH, ZC3H7B,
ACTN1, TPM4, KIRREL1, ZSWIM8, LRP1, SCRIB, DAB2IP, LAMB2, COL6A2, CAPNS1, SZRD1, PCNX3, PLXNA1, CENPB, AKT1, RARG, MAP3K6, PLEKHM2, KIF1C, ADGRA2, DAG1, CTNNA1, CKAP4, AKT1S1, MOGS,
YAP1, ANAPC2, CD151, GPC1, FLII, PIP5K1C, MRC2, ITGB5, RRBP1, FGFRL1, EIF4G1, NELFB, PTK7, SYDE1, EMILIN1, SLC39A7, PPARD, SDF4, SLC39A13, CHPF, P4HB, LMNA, ATXN7L3, TNS3, INPPL1,
INTS1, ACTN4, MMP14, KDM5C, LTBP2, SEC61A1, SNX33, ARHGEF17, LAMC1, PCOLCE, VASN, SUPT6H, EFEMP2, SLC38A10, CNOT12, NFE2L1, ARHGAP35, BTBD2, DVL3, MICALL1, COL12A1, MARVELD1, SERINC2, REXO1, PXDC1,
CHPF2, CEP170B, BCL9L, MAN1B1, FLNA, SCARF2, TRAF7, PARVA, SLC12A4, CLPTM1, ERF, SURF4, SH3PXD2A, LRP10, NUMA1, GIPC1, SEPTIN9, TMEM214, SERPINH1, APP, SORBS3, CDC42EP1, FLNB, PXN, PPP1R12C,
ARFGAP1, COL16A1, GPR107, MYOF, LZTS2, PLXNB2, AP3D1, LOXL1, SLC4A2, ZDHHC5, GANAB, NDST1, TFE3, SEC16A, INF2, RPS6KA4, PNPLA6, MEGF8, ECE1, ABCC1, NAGLU, SBF1, BCAR1, LAMB1, CARM1,
KLF16, SHC1, TMEM259, GAS6, NIBAN2, NUCB1, TNRC18, UPF1, MYO1C, FKBP10, GTF3C1, TTYH3, SCAF1, TIMP2, LTBP3, TMEM184B, NBL1, CDC42BPB, PRRC2A, PLOD1, GNB2, TBC1D9B, ATN1, TAOK2, RCN3
